RNA-binding protein and cell line: SAFB HepG2
Species: Homo sapiens
Database: ENCODE eCLIP, as collected in the RBP Gene Set Collection v1.0
Content: genes whose RNA carries reproducible eCLIP peaks of the protein in the named cell line

Bound RNAs (138):
- ACSL4 (acyl-CoA synthetase long chain family member 4)
- AGAP1 (ArfGAP with GTPase domain, ankyrin repeat and PH domain 1)
- AHSG (alpha 2-HS glycoprotein)
- AK3 (adenylate kinase 3)
- ANKRD11 (ankyrin repeat domain 11)
- APOL2 (apolipoprotein L2)
- ARFGEF2 (ARF guanine nucleotide exchange factor 2)
- ASPH (aspartate beta-hydroxylase)
- ASXL1 (ASXL transcriptional regulator 1)
- BCAR3-AS1 (BCAR3 antisense RNA 1)
- BDH1 (3-hydroxybutyrate dehydrogenase 1)
- BLCAP (BLCAP apoptosis inducing factor)
- CA5A (carbonic anhydrase 5A)
- CALCRL-AS1 (CALCRL and TFPI antisense RNA 1)
- CCDC106 (coiled-coil domain containing 106)
- CCNY (cyclin Y)
- CCT8P1 (chaperonin containing TCP1 subunit 8 pseudogene 1)
- CHN2 (chimerin 2)
- CHST15 (carbohydrate sulfotransferase 15)
- CP (ceruloplasmin)
- CPNE1 (copine 1)
- CRIM1 (cysteine rich transmembrane BMP regulator 1)
- DCAF16 (DDB1 and CUL4 associated factor 16)
- DHFR (dihydrofolate reductase)
- DHRS3 (dehydrogenase/reductase 3)
- DLC1 (DLC1 Rho GTPase activating protein)
- DLEU1 (deleted in lymphocytic leukemia 1)
- DLGAP1-AS1 (DLGAP1 antisense RNA 1)
- DLGAP1-AS2 (DLGAP1 antisense RNA 2)
- EHBP1 (EH domain binding protein 1)
- EHBP1L1 (EH domain binding protein 1 like 1)
- ELL2 (elongation factor for RNA polymerase II 2)
- EML4 (EMAP like 4)
- EVA1A (eva-1 homolog A, regulator of programmed cell death)
- FAM13A (family with sequence similarity 13 member A)
- FARP1 (FERM, ARH/RhoGEF and pleckstrin domain protein 1)
- FDPS (farnesyl diphosphate synthase)
- FGL1 (fibrinogen like 1)
- FMO5 (flavin containing dimethylaniline monoxygenase 5)
- FTCD (formimidoyltransferase cyclodeaminase)
- FTX (FTX transcript, XIST regulator)
- G6PC1 (glucose-6-phosphatase catalytic subunit 1)
- GMDS (GDP-mannose 4,6-dehydratase)
- GPC3 (glypican 3)
- GPR35 (G protein-coupled receptor 35)
- HIBCH (3-hydroxyisobutyryl-CoA hydrolase)
- HLF (HLF transcription factor, PAR bZIP family member)
- HNF1A-AS1 (HNF1A antisense RNA 1)
- HNF4A (hepatocyte nuclear factor 4 alpha)
- HNRNPC (heterogeneous nuclear ribonucleoprotein C)
- IDI1 (isopentenyl-diphosphate delta isomerase 1)
- IGF2BP3 (insulin like growth factor 2 mRNA binding protein 3)
- ITPR2 (inositol 1,4,5-trisphosphate receptor type 2)
- KIAA0319L (KIAA0319 like)
- LINC00115 (long independently transcribed non-coding RNA 115)
- LINC03009 (long independently transcribed non-coding RNA 3009)
- LRMDA (leucine rich melanocyte differentiation associated)
- MALAT1 (metastasis associated lung adenocarcinoma transcript 1)
- MAML2 (mastermind like transcriptional coactivator 2)
- MAN2A1 (mannosidase alpha class 2A member 1)
- MAP4K4 (mitogen-activated protein kinase kinase kinase kinase 4)
- MBNL2 (muscleblind like splicing regulator 2)
- MED16 (mediator complex subunit 16)
- MGST2 (microsomal glutathione S-transferase 2)
- MORC2 (MORC family CW-type zinc finger 2)
- N4BP2L2 (NEDD4 binding protein 2 like 2)
- NASP (nuclear autoantigenic sperm protein)
- NFIA (nuclear factor I A)
- NINL (ninein like)
- PDE8A (phosphodiesterase 8A)
- PHYHIPL (phytanoyl-CoA 2-hydroxylase interacting protein like)
- PIGZ (phosphatidylinositol glycan anchor biosynthesis class Z (Gwada blood group))
- PLCB1 (phospholipase C beta 1)
- PLCXD1 (phosphatidylinositol specific phospholipase C X domain containing 1)
- PLXNB1 (plexin B1)
- PMM2 (phosphomannomutase 2)
- PNPLA3 (patatin like domain 3, 1-acylglycerol-3-phosphate O-acyltransferase)
- PPP2R2D (protein phosphatase 2 regulatory subunit Bdelta)
- PRAG1 (PEAK1 related, kinase-activating pseudokinase 1)
- PTPRN2 (protein tyrosine phosphatase receptor type N2)
- PUM2 (pumilio RNA binding family member 2)
- PURPL (p53 upregulated regulator of p53 levels)
- RAB17 (RAB17, member RAS oncogene family)
- RABL6 (RAB, member RAS oncogene family like 6)
- RBM12 (RNA binding motif protein 12)
- RBM6 (RNA binding motif protein 6)
- RER1 (retention in endoplasmic reticulum sorting receptor 1)
- RNASET2 (ribonuclease T2)
- RNF19A (ring finger protein 19A, RBR E3 ubiquitin protein ligase)
- RNF220 (ring finger protein 220)
- ROCK2 (Rho associated coiled-coil containing protein kinase 2)
- RPH3AL (rabphilin 3A like (without C2 domains))
- RPS6KA3 (ribosomal protein S6 kinase A3)
- SAMD4A (sterile alpha motif domain containing 4A)
- SCARB1 (scavenger receptor class B member 1)
- SCN9A (sodium voltage-gated channel alpha subunit 9)
- SDC2 (syndecan 2)
- SEPTIN2 (septin 2)
- SH3D19 (SH3 domain containing 19)
- SHANK3 (SH3 and multiple ankyrin repeat domains 3)
- SLC16A3 (solute carrier family 16 member 3)
- SLC22A23 (solute carrier family 22 member 23)
- SNHG14 (small nucleolar RNA host gene 14)
- SNTB1 (syntrophin beta 1)
- SPATS2L (spermatogenesis associated serine rich 2 like)
- SPG7 (SPG7 matrix AAA peptidase subunit, paraplegin)
- SPTBN1 (spectrin beta, non-erythrocytic 1)
- SRSF4 (serine and arginine rich splicing factor 4)
- TAFA5 (TAFA chemokine like family member 5)
- TANK (TRAF family member associated NFKB activator)
- TARBP1 (tRNA guanosine 2 -O-methyltransferase TARBP1)
- TASOR2 (transcription activation suppressor family member 2)
- TBC1D4 (TBC1 domain family member 4)
- TCERG1 (transcription elongation regulator 1)
- TFPI (tissue factor pathway inhibitor)
- TMEM181 (transmembrane protein 181)
- TMEM242 (transmembrane protein 242)
- TMEM62 (transmembrane protein 62)
- TNKS (tankyrase)
- TNRC6A (trinucleotide repeat containing adaptor 6A)
- TOX3 (TOX high mobility group box family member 3)
- TRAPPC12 (trafficking protein particle complex subunit 12)
- TRIM65 (tripartite motif containing 65)
- TTC28 (tetratricopeptide repeat domain 28)
- TTC3 (tetratricopeptide repeat domain 3)
- UBE3C (ubiquitin protein ligase E3C)
- WAPL (WAPL cohesin release factor)
- XYLB (xylulokinase)
- ZBED6 (zinc finger BED-type containing 6)
- ZC3H11A (zinc finger CCCH-type containing 11A)
- ZHX2 (zinc fingers and homeoboxes 2)
- ZMYND8 (zinc finger MYND-type containing 8)
- ZNF281 (zinc finger protein 281)
- ZNF580 (zinc finger protein 580)
- ZNF581 (zinc finger protein 581)
- ZNF638 (zinc finger protein 638)
- ZNF91 (zinc finger protein 91)
- ZZZ3 (zinc finger ZZ-type containing 3)
